Organism: Macaca mulatta
Source: Gene Ontology annotations
Aspect: biological process
Evidence codes: IEA electronic annotation

Genes annotated directly: involved in, IEA (4):
- IL12A (interleukin 12A)
- IL12B (interleukin 12B)
- IVL (involucrin)
- RELA (RELA proto-oncogene, NF-kB subunit)

Further genes annotated to more specific terms (13):
CDKN1A CRIP1 DSG1 HYAL1 HYAL2 HYAL3 MAP3K20 MAPK11 MAPK14 MFAP4 MME NLRP1 STK11

GO term: response to UV-B
Any process that results in a change in state or activity of a cell or an organism (in terms of movement, secretion, enzyme production, gene expression, etc.) as a result of a UV-B radiation stimulus. UV-B radiation (UV-B light) spans the wavelengths 280 to 315 nm.
Identifier: GO:0010224
Synonyms: response to medium wave ultraviolet light stimulus; response to medium wave ultraviolet radiation stimulus; response to UV-B light stimulus; response to UV-B radiation stimulus; response to UVB light stimulus; response to UVB radiation stimulus
Parent terms: is a response to UV
Child terms with annotated genes: cellular response to UV-B (13)
